Organism: Arabidopsis thaliana
Source: Gene Ontology annotations
Aspect: biological process
Evidence codes: IBA biological aspect of ancestor; IGI genetic interaction; IMP mutant phenotype

Genes annotated directly (14):
- ABCB19 (ATP binding cassette subfamily B19): acts upstream of or within positive effect, IMP PMID:30865619
- AT4G36470 (S-adenosyl-L-methionine-dependent methyltransferases superfamily protein): acts upstream of or within negative effect, IMP PMID:34586497
- AT5G06570 (alpha/beta-Hydrolases superfamily protein): acts upstream of or within positive effect, IMP PMID:34764442
- ATDOF4.2 (Dof-type zinc finger domain-containing protein): acts upstream of or within, IMP PMID:23095045
- BBX10 (B-box type zinc finger protein with CCT domain-containing protein): acts upstream of or within, IMP PMID:29187570
- BRC1 (TCP family transcription factor): acts upstream of or within, IMP PMID:17307924 | involved in, IMP PMID:30865619; IBA
- CPK28 (calcium-dependent protein kinase 28): involved in, IMP PMID:25525792
- CXE20 (carboxyesterase 20): involved in, IMP PMID:33986761
- DOF4.4 (Dof-type zinc finger domain-containing protein): acts upstream of or within, IMP PMID:23095045
- GAT1_2.1 (Class I glutamine amidotransferase-like superfamily protein): acts upstream of or within, IMP PMID:22885937
- HXK1 (hexokinase 1): acts upstream of or within, IGI with MAX2, CCD8 PMID:33909299; IMP PMID:33909299
- LBO1 (2-oxoglutarate (2OG) and Fe(II)-dependent oxygenase superfamily protein): acts upstream of or within negative effect, IMP PMID:27194725
- RPS10B (RNA binding Plectin/S10 domain-containing protein): acts upstream of or within, IGI with MAX2 PMID:22963533
- TCP12 (TCP domain protein 12): acts upstream of or within, IMP PMID:17307924 | involved in, IMP PMID:30865619; IBA

Genes annotated directly: involved in, IBA (5):
TCP2, TCP24, AT5G01305, TCP1, TCP10

GO term: regulation of secondary shoot formation
Any process that modulates the frequency, rate or extent of secondary shoot formation.
Identifier: GO:2000032
Synonyms: regulation of axillary shoot system formation
Parent terms: is a regulation of morphogenesis of a branching structure; is a regulation of plant organ formation
Regulates: regulates secondary shoot formation
